# RCOR1

Organism: Homo sapiens
Source: Enrichr library Transcription Factor PPIs
Set type: proteins that physically interact with the named protein or belong to its complex

Genes (43):
SMARCA4, ZMYM2, HMG20B, EMD, MECP2, REST, SUMO3, H3-4, BCL3, UBC, TAL1, H3C1, MTA3, TCF3, SNAI1, TRIP4, KDM5B, NR2E1, HSPA4, FOXP3, SMARCE1, CTBP1, NR2C1, HDAC2, MED12,
GFI1, SUMO2, ZNF217, ESCO2, PHF21A, CTBP2, SMARCC2, DYNLL1, MED28, SERPINH1, NR4A2, HDAC4, SUB1, SIRT3, STN1, GFI1B, KDM1A, TP53BP1
